somite 26
Mus musculus, Alliance of Genome Resources curated wild-type expression

Identifier: EMAPA:16620
Parent terms: is a trunk somite; part of trunk paraxial mesenchyme
Aspect: anatomical structure

Genes expressed here (3):
- Hoxa9 (homeobox A9): (TS18, RNA in situ) PMID:40082722
- Hoxd8 (homeobox D8): (TS15, RNA in situ) PMID:11311170
- Pax1 (paired box 1): (TS15, RNA in situ) PMID:7915533
